Organism: Homo sapiens
Source: Enrichr library BioPlex 2017
Set type: proteins that physically interact with the named protein or belong to its complex
Resource: http://bioplex.hms.harvard.edu/

Genes (16):
ILK, PRODH, THAP4, IFT70B, HSPBP1, HSPA8, FOXRED1, THSD4, RNF34, VWA2, TSSK1B, KLHL34, ABHD15, VSIG8, FZR1, MIGA2

Set: HSPA2
